Organism: Mus musculus
Source: miEAA, GO Annotations indirect mature

microRNAs (13):
- mmu-miR-26a-5p
- mmu-miR-495-3p
- mmu-miR-3470b
- mmu-miR-3470a
- mmu-miR-878-3p
- mmu-miR-362-5p
- mmu-miR-669b-5p
- mmu-miR-717
- mmu-miR-15a-5p
- mmu-miR-1192
- mmu-miR-452-3p
- mmu-miR-3097-3p
- mmu-miR-5101

microRNA set: formation of translation preinitiation complex (GO:0001731)
